# MBD2 (methyl-CpG binding domain protein 2)

Organism: Homo sapiens
Source: ChEA3, GTEx co-expression library
Content: the 300 genes whose expression follows the factor's most closely across GTEx samples

Co-expressed genes (300):
ELF1, PTBP3, MCM9, LSM8, MOB1A, AQR, GNAI3, DCLRE1C, RNF135, PTBP1, DUSP11, MIS18BP1, AMIGO1, TENT2, SP3, SNRPB, FN3K, ZNF800, TNFAIP8, TP53, SLC25A43, NGRN, CLIC1, CDIP1, PPP1R3F,
MPP2, TTC7B, C3orf18, DYNLL2, ARPC2, MASTL, TRIP4, IFI16, NFKB1, POMGNT2, IQGAP1, RTL6, APBB1, CASP2, MAPRE3, ZNF217, CAPZA1, MAP6, EHD4, SOBP, ROGDI, TSPAN14, MRE11, TCEA2, RPS6KL1,
ZNF428, BMERB1, CDC42, OTUD6B-AS1, MEGF8, PRPF40A, XRCC5, SERP2, RBM3, FAM91A1, CDK12, DENND5B, QTRT2, SNHG33, CDC42BPA, REEP2, GNAO1, ACAP2, ARF6, SP1, SLC10A7, MYL12B, LINC02693, BTRC, SLC71A2,
ATP11B, NKIRAS1, DCTN1, PIN1, ZER1, ZNF285, KIAA0408, ERI3, MRFAP1, CHST10, GET1, NCK1, CKS1B, BRWD3, GTF3C2, ABHD8, CKB, TMEM25, CAMTA1, MAPT, NUDCD3, MCUB, NCAM1, ANK2, TCEAL2,
EVI5L, ATP7A, BTF3, MCMBP, CLIP3, CD58, FRS3, MOCS2, SP100, ZNF667-AS1, COA5, ZNF415, KIF1B, CD99P1, FAM168A, ATAD2B, ATPAF1, DHX15, NRSN2, ABHD14A, SYNCRIP, TTBK1, DCLK2, CPT1C, DGUOK-AS1,
CCDC106, SNAP47, ATP6V0E2, ERICH1, WDR26, TEC, RAB11FIP3, PLEKHF2, ATXN3, AGAP1, GDI1, SERTAD2, TSPYL1, SERBP1, CCDC92, SMARCD3, CPNE3, MORN4, ZNF845, FAM219A, CDCA4, GNAZ, TMOD3, TMEM240, CRMP1,
DAPP1, PGM2, PNMA1, KLC2, DHX8, RPL12, ITSN2, LRRC4B, NEURL1, PELI3, SWAP70, PI4K2B, ASTN1, RAD18, NCOA3, PGGT1B, GPRASP3, NR4A2, PPP1R9A, ADGRB3, DZIP1, DUSP8, FBL, DYNC1I1, PNMA8A,
STK24, SNPH, TMEM243, SELENOW, TMEM161B-DT, BRSK1, CD44, NAT14, AMZ2P1, KNDC1, IRAK4, ACTR3, TCEAL5, ICA1L, EIF3D, RNPEP, TMX1, ABI2, KIF1A, RPLP2, MOAP1, VTI1A, TSPYL3, TCEAL7, PODXL2,
B4GAT1, ZNF771, DNAAF9, ZNF430, ASB1, ATP6V0A1, TMEM9, NYAP1, ERP44, NACAD, GPRASP2, SMAD2, CD99L2, WASF2, ATAT1, THRA, PRKD2, MDFIC, SIRT3, ZNF853, IGIP, RHOA, TNFRSF10A, LSAMP, FAM161B,
CACNG7, IQSEC2, SPTLC1, LINC01963, RPLP0, USP22, DPYSL4, DNAJC18, GDI2, SYT11, JAKMIP3, TET2, PHYHIPL, PRRT1, ZIM2-AS1, DDB2, DLG4, MAP3K1, CAPG, PFN2, FBXO4, ACSL6, HNRNPF, ZDHHC5, APC2,
MITD1, CRYBG1, ARL3, TCEAL6, PINK1, NBEA, FRRS1L, CASD1, SMIM13, NDRG2, MTSS2, CLASP2, BAZ1A, RCC2, KDM5A, NDUFA5, PGBD5, B4GALNT4, WDR55, TRADD, LINS1, ASIC1, TDG, RPRD1A, PRNP,
AMMECR1, NPAT, ASIC3, LINC01806, PRKACB, SERPINB8, MAPK8IP2, TMEM179B, GABBR1, SCAMP5, FAIM2, COLGALT2, SF3B3, KYAT3, TBC1D22A, PTOV1, TBC1D10A, ANKRD13B, CELF4, NFASC, DNAJC27-AS1, LINC00882, PTMA, SLC30A6, RNFT2
